Organism: Xenopus laevis
Source: Gene Ontology annotations
Aspect: molecular function
Evidence codes: ISS sequence or structural similarity

Genes annotated directly (3):
- ephb1.S: enables, ISS
- epha4.S: enables, ISS
- epha4.L: enables, ISS

GO term: transmembrane-ephrin receptor activity
Combining with a transmembrane ephrin to initiate a change in cell activity.
Identifier: GO:0005005
Synonyms: transmembrane-Eph receptor activity
Parent terms: is a ephrin receptor activity
